Organism: Aspergillus nidulans FGSC A4
Source: Gene Ontology annotations
Aspect: molecular function
Evidence codes: IEA electronic annotation; ISS sequence or structural similarity

Genes annotated directly (4):
- pkiB: enables, IEA; ISS
- ANIA_07880 (uncharacterized protein): enables, IEA; ISS
- ANIA_09407 (fatty acid synthase subunit fasA): enables, IEA
- stcJ: enables, IEA; ISS

GO term: 3-oxoacyl-[acyl-carrier-protein] reductase (NADPH) activity
Catalysis of the reaction: (3R)-3-hydroxyacyl-[acyl-carrier protein] + NADP+ = 3-oxoacyl-[acyl-carrier protein] + NADPH + H+.
Identifier: GO:0004316
Synonyms: 3-oxoacyl-[acyl-carrier protein] reductase activity; 3-oxoacyl-ACP reductase activity
Parent terms: is a oxidoreductase activity, acting on the CH-OH group of donors, NAD or NADP as acceptor
